# PMC3750042-pone.0071989.s003.xls-Table S2-The Genes In Red Color Represent The Inconsistent DE Genes Which Up-Regulated In UC But Down-Regulated In CRC

Organism: Homo sapiens
Source: Enrichr library Rummagene signatures
Set type: gene sets mined from supplementary tables of open-access papers
Resource: https://rummagene.com/

Labelled up (10):
- CCNG2 (cyclin G2)
- ENSA (endosulfine alpha)
- ESPL1 (extra spindle pole bodies like 1, separase)
- KIF3B (kinesin family member 3B)
- MIS12 (MIS12 kinetochore complex component)
- MPLKIP (M-phase specific PLK1 interacting protein)
- NDEL1 (nudE neurodevelopment protein 1 like 1)
- NEK3 (NIMA related kinase 3)
- TENT4B (terminal nucleotidyltransferase 4B)
- TUBB2A (tubulin beta 2A class IIa)

Study: PMC3750042
